Disease: Corneal Dystrophy, Fuchs Endothelial, 6
Species: Rattus norvegicus
Database: Rat Genome Database disease ontology annotations
Identifier: DOID:9002352
Synonyms: FECD6
Parent terms: is a Fuchs' endothelial dystrophy
Evidence codes: ISO sequence orthology

Genes annotated directly (1):
- Zeb1 (zinc finger E-box binding homeobox 1): ISO from CTD; ISO from OMIM; ISO from ClinVar PMID:20036349
